# GABRA1

Organism: Homo sapiens
Source: miEAA, NPInter mature

microRNAs (69):
hsa-miR-1-3p, hsa-miR-101-3p, hsa-miR-1248, hsa-miR-1277-3p, hsa-miR-1284, hsa-miR-1286, hsa-miR-1303, hsa-miR-138-2-3p, hsa-miR-139-3p, hsa-miR-144-3p, hsa-miR-150-3p, hsa-miR-155-3p, hsa-miR-16-2-3p, hsa-miR-181a-3p, hsa-miR-181b-5p, hsa-miR-181c-3p, hsa-miR-181d-5p, hsa-miR-187-3p, hsa-miR-195-3p, hsa-miR-203a-3p, hsa-miR-205-3p, hsa-miR-2053, hsa-miR-2054, hsa-miR-206, hsa-miR-221-3p,
hsa-miR-222-3p, hsa-miR-223-3p, hsa-miR-3120-3p, hsa-miR-3145-3p, hsa-miR-3146, hsa-miR-3165, hsa-miR-3171, hsa-miR-3182, hsa-miR-32-3p, hsa-miR-320a-3p, hsa-miR-320b, hsa-miR-320c, hsa-miR-320d, hsa-miR-340-3p, hsa-miR-363-3p, hsa-miR-369-3p, hsa-miR-379-3p, hsa-miR-380-3p, hsa-miR-411-3p, hsa-miR-4261, hsa-miR-4262, hsa-miR-4282, hsa-miR-4307, hsa-miR-433-3p, hsa-miR-466,
hsa-miR-486-3p, hsa-miR-493-3p, hsa-miR-505-3p, hsa-miR-511-5p, hsa-miR-517c-3p, hsa-miR-539-5p, hsa-miR-543, hsa-miR-545-3p, hsa-miR-548n, hsa-miR-548p, hsa-miR-548u, hsa-miR-548v, hsa-miR-582-3p, hsa-miR-590-3p, hsa-miR-613, hsa-miR-888-3p, hsa-miR-889-3p, hsa-miR-9-3p, hsa-miR-940
